Usp32
Mus musculus, miEAA, miRTarBase mature

microRNAs (3):
- mmu-let-7b-5p
- mmu-miR-223-3p
- mmu-miR-301b-3p
